Organism: Homo sapiens
Source: ChEA3 tissue library, adipose
Content: genes co-expressed with the factor in samples of this tissue

Co-expressed genes (300):
MED23, TTC13, RINT1, KCTD6, R3HCC1L, MITD1, RAG1, ZNF14, TRPC1, BLOC1S5, CALM2P2, STXBP3, TMC1, RALGPS1, DNAAF10, DNAJB5P1, UIMC1, RP11-608O8.2, RP11-490H24.5, CATSPERH, RP5-837J1.1, SHLD2P2, ENPP7P9, TOX4P1, GLRX3P2,
CTC-329H14.1, RP11-288G3.3, AC012512.1, OTOGL, ABHD17AP4, NXF3, KRT8P15, GCNT2, CTSV, RP11-134E15.2, ZNF585A, RSU1P1, WFDC11, RP11-212P7.1, RP11-889L3.1, RBBP4P1, UBE2HP1, TLR4, SNHG33, NLRP12, SPAG17, PM20D2, EPHA1, TCAP, RP11-411B6.6,
WDR35, SPATA31C1, AC004980.7, ZNF202, MOV10L1, SOS2, CST7, SP6, MROH8, INTS6L, ZNF234, USP15, TSSK6, PARP11, CDKN2AIP, BRD7, ZNF507, ZNF391, SMC5, ESYT3, MANSC1, RWDD2A, TAF11, RP11-468E2.2, CCDC146,
SRRD, PDZK1IP1, ANKRD42, UBE2Q2P16, SLC35D4, ZNF438, LSM5, BCS1L, CGAS, TCERG1, ACTR5, NBPF12, TMEM216, TRAPPC8, SUPT16HP1, FAM199X, GRK4, SANBR, RAC1P2, FAM86B3P, FZD3, COQ7, FAM229B, TMC2, ZNF654,
ZNF551, ZNF721, CHD7, ARHGAP18, RP11-69H7.2, MYSM1, C2orf42, BSN, L3MBTL3, ZNF845, DNAJB14, GTF2H5, ZNF226, ZNF28, DUSP28, POLB, TERF1, SUDS3, PHTF2, ZNF689, HEMGN, NEU3, DNAJC18, ATP7A, ZNF77,
CLK3, NT5C3A, C2orf68, MAP4K3, SPDYE6, NR3C2, ZNF653, HOXA3, NPIPA7, CRLF3, AHI1, ZNF324, ZNF813, PLCL2, TINF2, TLR3, AMIGO1, LTN1, GUSBP1, SIRPB2, FBXL3, CTD-3092A11.1, PHAF1, RSRC2, CNTRL,
FAM204A, STAMBP, COPS2, FKBP9P1, FAM13B, VPS54, GALNT11, CD300A, CEP295, TMEM273, EPS15, MRRF, ZC3H7A, ZNF248, SMCHD1, CCDC93, ANKRD44, MUTYH, ARHGAP11B, PCDH19, TMEM130, SYT2, DNAJB6, SAMD8, GPALPP1,
PLA2G4E, RBSN, SCHIP1, NR2C2, GK5, CUL3, PRPF40A, PDS5B, CIRSR, DNM1P46, NDC80, F11R, ZNF528, DGCR5, ZXDC, CNOT6L, DIPK2A, BRD8, CREBRF, RAD51D, VPS41, FYTTD1, MRPS31P5, ZNF83, ZRANB2,
GPN2, DPY19L4, TASOR, LAT, CMAS, HSD3BP5, LMBR1, DDI2, VRK2, SPART, RP11-226E21.4, YES1, CAPN7, NEDD4L, TTC4, SLC9B2, CRTC3, ACTR8, DISC1, AGGF1, TRAPPC2, ATP11B, CCN3, MACO1, BCLAF1,
IP6K1, JADE1, RP11-111M22.2, FER, CSPG4P12, SKIL, PALM2AKAP2, TBC1D20, PAQR5, PCF11, CCDC14, ZNF224, CELF2, SLC30A1, ZNF252P, RSPO3, SATB1, ZDHHC17, FHIP2A, KTN1, SF3B1, TBC1D31, NR2C1, RFX7, NAA35,
ZMAT1, FAM220A, ZMYM6, DIMT1, CCNY, ZFC3H1, STARD5, ITGA2B, FTH1P2, IHO1, GID4, RFLNB, ZNF84, ZNF441, ZNF736, SENP6, SH3D19, ZBTB25, HOXD8, ZDHHC21, MAP3K1, CCNT2, CEP57, BTAF1, SENP7,
MFSD8, THUMPD1, RERG, SPIDR, ANGEL2, UBXN4, MMGT1, ICE2, CLIC6, RORA, DAAM1, UTP3, WWP1, ARSK, CCDC186, CCDC39, UTP14A, ZNF8, CEP44, SRSF11, USPL1, NR1D2, CAMSAP2, SLITRK2, UACA

Transcription factor: ZNF432 (zinc finger protein 432)
